Organism: Homo sapiens
Source: Harmonizome dataset Pathway Commons Protein-Protein Interactions
Set type: interacting protein
Association: protein-protein associations from low-throughput or high-throughput protein-protein interaction data
Measurement: association by data aggregation

Genes (541):
GNB1L, ANKRD17, CSE1L, EIF3L, SAR1B, ELAVL1, BYSL, GANAB, CHCHD3, EIF4G2, UBC, PLEC, ACAT1, PSMA7, NDUFS1, GMPS, YBX1, LRPPRC, GSTP1, PPT1, EIF3D, VARS1, SDHA, MDN1, G3BP1,
ESYT1, AP2S1, MIF, PUM1, RBMX, PHB2, PSMD13, LRRC59, RPS27, RPL31, PPP1CB, VPS35, LDHA, RPA1, ILF2, EPN1, PSMB1, NUP155, PSMC6, RAVER1, SYK, DARS1, PDHA1, RPLP0, CCT6A,
RPS15A, MTREX, NUCLEOLIN, RPS23, STMN1, PSMD3, IPO7, SCAP, CLTA, ANXA1, RAB35, SLC2A1, SUMO2, RAN, PSMB2, RPL6, EIF3E, NDUFS3, CLIC1, RPL21, MCM2, S100A8, ETF1, PRPF8, ITSN2,
KRT6A, TXN, UBAP2L, MRPL43, UTP18, HBZ, CCT5, DDX5, CIRBP, RPL7, DNM2, ESD, TMPO, SMCHD1, UBE2NL, MAP4, HNRNPH1, ITGA5, PHB1, ARL2, PSMD2, SF1, SMARCA4, ARPC3, FLNA,
PSMA1, PHF5A, CACYBP, VCP, DECR1, SMARCA5, MRPL19, IGF2BP2, RPS21, ALDH18A1, TUBB4B, H4C6, TOP1, HMGA1, IMMT, EIF3K, HSP90AB1, HNRNPA1, LSM3, SFPQ, PRKDC, HBA2, EEF1B2, RPS2, RCC1,
MYH9, VDAC2, H1-4, ABCE1, VCL, RBM14, ANP32B, PAICS, NQO1, EIF2S1, DDX6, HSPA5, XRCC6, PTBP1, RCC2, RPS4X, EDC4, CAD, HBE1, EPS15, PTGES3, ALDOA, FUBP3, HNRNPDL, HMGB2,
QKI, DRG1, HNRNPK, RAB10, SNX3, H3-4, PSMA4, SEC24C, PFDN2, ATP5F1C, PIK3R2, TCERG1, HSPD1, H1-10, ACTN4, GP1BB, PRMT1, LGALS1, RPS5, CAPNS1, XPO1, PSME3, DHX15, SNRPD2, RPL19,
SDHB, KRT9, PSMD12, PICALM, RPL18A, PFN1, PSMD9, RPL3, EBNA1BP2, PPP2R1A, HIP1, KHSRP, STOM, DBN1, EIF3A, CCT2, HNRNPR, MATR3, EIF3I, DDX18, TUFM, GAPDH, NUP188, PDCD6IP, RAC1,
EFTUD2, GLRX3, ARF5, TOP2A, MYO18A, MAPRE1, VAMP8, DDOST, PPIA, LYPLA2, TIAL1, ALYREF, RPS9, RPL10, NONO, APOE, PFKP, AFDN, RPS3A, PRRC2C, UBR4, PCM1, PNP, EEF1D, CCT4,
UBE2M, WDR36, FLOT1, EIF4A3, EIF4G1, HNRNPU, PABPC1, TPR, IPO5, RPL13, UPF1, HSPE1, NUDT21, XPO5, SNRNP70, CCT3, PRDX2, YWHAB, CPSF7, RPS26, PFKL, CHMP2A, TACC1, APRT, RPL35,
PPIH, PSMD11, HNRNPL, CHMP4B, GTF2B, CRKL, TRAP1, PCBP1, HSPA9, DISC1, ACSM3, MCM7, SEPTIN7, PTPN11, SRSF1, STAT5B, SRM, SF3B3, RPL4, HNRNPH3, S100A7, SSRP1, TUBB, PABPC4, RPL12,
PTPN23, SND1, SLIRP, HNRNPAB, RPS3, SRSF9, ATAD3A, RAP1B, ATXN2L, COPA, RBM3, MBNL1, EPRS1, TTC9C, YARS1, STIP1, SNRNP200, HSP90AA1, RPL18, FARSB, CAPZA1, IARS1, RANBP1, AARS1, CCAR1,
PYCR1, CNBP, AKR7A2, ERLIN1, CLTC, CAPN1, ATP5F1A, EIF4E, PI4KA, MCM5, PRPF3, FBL, VAPA, RPSA, MCM4, ANKHD1, UBL5, ACP1, GSTK1, NUP93, ERBB2, RPS18, AP2A1, SPTBN1, NOP56,
COASY, PCMT1, RPL23, AP2M1, TARDBP, HADHA, IST1, TUBB6, CCT7, PPA1, HSPA8, CCT8, NAA38, RPL26, CYCS, KRT8, FASN, NRF1, MTHFD1, EEF2, SRP9, GCN1, RPL32, GALK1, RPL22,
HNRNPA2B1, PSMC5, MRTO4, TNPO1, DDX21, YWHAZ, TOMM34, DDX1, RPN1, NAA15, PDCD10, DDX42, CTSH, RPL30, RPS20, TTLL12, RAP2B, RPL23A, SARS1, LARS1, RACK1, AK2, RPS14, FERMT3, TCP1,
CNOT1, FKBP4, RFC4, HNRNPA0, HSPB1, DYNC1H1, KPNB1, PRDX1, TYMS, KIF2C, NEDD8, U2AF2, RBM4, YES1, SRSF6, CFL1, PAFAH1B3, LONP1, RSL1D1, SNRPD1, RPL7A, PRDX6, MYBBP1A, MAPK1, CHD4,
GRB2, CAPRIN1, ACTR3, HBG2, RAC2, HNRNPD, INPPL1, RPS24, RPL38, BLVRB, RPS6, HNRNPM, DHX16, DAZAP1, RPL11, MACF1, PPP1CC, FUBP1, ITGA4, KRT2, PCBP2, TARS1, HEATR1, TFAM, YWHAE,
SRP14, ATP5ME, ACTR2, CAPZB, QARS, HNRNPC, CSNK1A1, IGF2R, XRCC5, IGF2BP1, CTSD, VTA1, HP1BP3, DDX17, LARP1, PGAM5, RPL10A, PARP1, LYPLA1, RPL15, SYNCRIP, KPNA2, KRT16, RPS13, SCRIB,
ACTC1, YTHDF2, VASP, HNRNPA3, FLNB, EMD, NTPCR, RUVBL2, KIDINS220, PPP1CA, RPL5, PRMT5, PMVK, EIF3C, FLNC, LMNB1, KRT19, SEC31A, VIM, HK2, DNMT1, PPIL1, CSNK2B, VCAM1, HIP1R,
PHGDH, ACO2, IGHG1, CORO1C, STON2, RPL17, SLC25A5, HBG1, NAPA, SNRPF, NUDC, NACA, VDAC1, CDK1, AIMP2, NDUFA2, SDCBP, MRPS23, RPL13A, RARS1, BUB3, RPS11, GOLGA7, NUP214, DHX30,
RPS28, NSUN2, LMNA, SNRPD3, SART3, GART, BOLA2, RPS7, CD2AP, RPS19, HSD17B10, SRI, FUS, GNAI3, EIF4H, ZYX, DDX3X, PPID, CBL, HSPA1B, PES1, MACROH2A1, CBX3, ADAMTSL4, MYL6,
TBC1D15, DDX39B, ATP5F1B, NUP210, UCK2, PIN1, MARS1, EPS15L1, PDCD6, MACROD1, DNAJC7, DIAPH1, ARCN1, TAGLN2, H2BC13, FSCN1

Gene list: MEMO1
mediator of cell motility 1.  (NCBI Entrez Gene Database, 51072)
Link: http://www.ncbi.nlm.nih.gov/gene/7795
